# Schwannoma

Organism: Homo sapiens
Source: Human Phenotype Ontology gene annotations

A benign nerve sheath tumor composed of Schwann cells.

Genes with this phenotype in their diseases (9):
- PRKAR1A (protein kinase cAMP-dependent type I regulatory subunit alpha): Carney complex, type 1 (OMIM:160980); Carney complex (ORPHA:1359, occasional)
- RNF43 (ring finger protein 43): Serrated polyposis syndrome (ORPHA:157798, very rare)
- SMARCB1 (SWI/SNF related BAF chromatin remodeling complex subunit B1): Full schwannomatosis (ORPHA:93921, obligate)
- NF2 (NF2, moesin-ezrin-radixin like (MERLIN) tumor suppressor): Full schwannomatosis (ORPHA:93921, obligate)
- COQ6 (coenzyme Q6, monooxygenase): Full schwannomatosis (ORPHA:93921, obligate)
- MBD4 (methyl-CpG binding domain 4, DNA glycosylase): tumor predisposition syndrome 2 (OMIM:619975, 1/8)
- NF1 (neurofibromin 1): Neurofibromatosis type 1 due to NF1 mutation or intragenic deletion (ORPHA:363700, very rare); 17q11 microdeletion syndrome (ORPHA:97685, occasional)
- PDE11A (phosphodiesterase 11A): Carney complex (ORPHA:1359, occasional)
- LZTR1 (leucine zipper like post translational regulator 1): Full schwannomatosis (ORPHA:93921, obligate); LZTR1-related schwannomatosis (OMIM:615670, 23/23)

Further genes annotated to more specific terms (7):
SPRED1 PIK3CA KARS1 HRAS PDCD10 CCM2 KRIT1

Identifier: HP:0100008
Synonyms: Neurilemmoma; Neurinoma; Neurolemmoma; Schwann cell tumor; Schwann cell tumour
Parent terms: is a Neoplasm of the peripheral nervous system
Child terms with annotated genes: Vestibular schwannoma (11); Peripheral schwannoma (4)
